microRNA set: ankyrin binding
Species: Homo sapiens
Database: miEAA, miRPathDB GO Molecular function mature

microRNAs (1):
- hsa-miR-199a-5p
